Organism: Homo sapiens
Source: DisGeNET, all sources
Class: Neoplastic Process

Score 0.3 or more (15):
MYC PBX1 ID3 PC PIK3R1 RET SMARCA4 TCF3 ARID1A GNA13 CCT6B FTCD BBC3 SALL3 A4GALT

Score below 0.1, mostly text-mined (30):
CD22, CD19, ABL1, MS4A1, KMT2A, IL18R1, EBI3, KRT20, CRLF2, BCL6, BCR, CASP1, CD34, CDKN2B, CSF3, FANCB, HLF, IGH, MME, MTTP, PTK2, TSC1, TSC2, VAV1, CXCR4,
CES2, BCL2L11, S100A16, ASPG, MIR3173

Disease: Burkitt Leukemia
UMLS: C4721444
